Leukemia, Lymphocytic, Chronic, B-Cell
Homo sapiens, Comparative Toxicogenomics Database

Identifier: MESH:D015451

Marker or mechanism genes (38):
- ACOXL (acyl-CoA oxidase like): PMID 23770605
- ATM (ATM serine/threonine kinase): PMID 17968022
- BCL2 (BCL2 apoptosis regulator): PMID 21750559, 23770605
- BMF (Bcl2 modifying factor): PMID 23770605
- C11orf21 (chromosome 11 open reading frame 21): PMID 23770605
- CD5 (CD5 molecule): PMID 18006695
- CDKN2B-AS1 (CDKN2B and CDKN2A antisense cis and trans regulatory RNA 1): PMID 23770605
- CPEB1 (cytoplasmic polyadenylation element binding protein 1): PMID 20062064
- FARP2 (FERM, ARH/RhoGEF and pleckstrin domain protein 2): PMID 20062064
- IGHV3-21 (immunoglobulin heavy variable 3-21): PMID 15817677
- IL19 (interleukin 19): PMID 18006695
- IL6 (interleukin 6): PMID 18006695
- IRF4 (interferon regulatory factor 4): PMID 18758461
- ITGA4 (integrin subunit alpha 4): PMID 21093051
- KLRC4 (killer cell lectin like receptor C4): PMID 18006695
- LEF1 (lymphoid enhancer binding factor 1): PMID 23770605
- LILRA4 (leukocyte immunoglobulin like receptor A4): PMID 18006695
- MIR143 (microRNA 143): PMID 17892514
- MIR145 (microRNA 145): PMID 17892514
- MTHFR (methylenetetrahydrofolate reductase): PMID 16706930
- P2RX7 (purinergic receptor P2X 7): PMID 11003599
- PLCG2 (phospholipase C gamma 2): PMID 27542411
- PMAIP1 (phorbol-12-myristate-13-acetate-induced protein 1): PMID 23770605
- POLB (DNA polymerase beta): PMID 18006695
- PPP2R5C (protein phosphatase 2 regulatory subunit B'gamma): PMID 16038780
- PRKD2 (protein kinase D2): PMID 18758461
- PTGS2 (prostaglandin-endoperoxide synthase 2): PMID 16314473
- QPCT (glutaminyl-peptide cyclotransferase): PMID 23770605
- RBL2 (RB transcriptional corepressor like 2): PMID 16038780
- SF3B1 (splicing factor 3b subunit 1): PMID 22158541
- SP140 (SP140 nuclear body protein): PMID 18758461
- TFRC (transferrin receptor): PMID 16904380
- TNFRSF11A (TNF receptor superfamily member 11a): PMID 16270354
- TNFSF11 (TNF superfamily member 11): PMID 16270354
- TNFSF8 (TNF superfamily member 8): PMID 9058727
- TOPBP1 (DNA topoisomerase II binding protein 1): PMID 18006695
- TP53 (tumor protein p53): PMID 16439677
- VDR (vitamin D receptor): PMID 12446453
